hsa-miR-3611
Homo sapiens, DIANA-TarBase v9

Targets supported by Chimeric fragments (1):
- STAG2 (STAG2 cohesin complex component)

Targets supported by HITS-CLIP (15):
- ABI2 (abl interactor 2)
- ANKRD50 (ankyrin repeat domain 50)
- ARID1B (AT-rich interaction domain 1B)
- CISD1 (CDGSH iron sulfur domain 1)
- GABARAPL2 (GABA type A receptor associated protein like 2)
- HNRNPC (heterogeneous nuclear ribonucleoprotein C)
- ICA1L (islet cell autoantigen 1 like)
- LRRC4 (leucine rich repeat containing 4)
- RAI1 (retinoic acid induced 1)
- RICTOR (RPTOR independent companion of MTOR complex 2)
- SEC24B (SEC24 homolog B, COPII component)
- SLC9C2 (solute carrier family 9 member C2 (putative))
- TANC2 (tetratricopeptide repeat, ankyrin repeat and coiled-coil containing 2)
- TCF4 (transcription factor 4)
- ZNF292 (zinc finger protein 292)

Targets supported by HITS-CLIP, PAR-CLIP (2):
- KLF6 (KLF transcription factor 6)
- TAOK1 (TAO kinase 1)

Targets supported by PAR-CLIP (46):
- AP1S2 (adaptor related protein complex 1 subunit sigma 2)
- ARID4B (AT-rich interaction domain 4B)
- BRCA1 (BRCA1 DNA repair associated)
- CCNT2 (cyclin T2)
- CNN3 (calponin 3)
- CTNNB1 (catenin beta 1)
- DDX5 (DEAD-box helicase 5)
- ELAVL1 (ELAV like RNA binding protein 1)
- GFRA1 (GDNF family receptor alpha 1)
- HNRNPUL1 (heterogeneous nuclear ribonucleoprotein U like 1)
- IRF2BP2 (interferon regulatory factor 2 binding protein 2)
- ITM2B (integral membrane protein 2B)
- JMY (junction mediating and regulatory protein, p53 cofactor)
- KANSL1 (KAT8 regulatory NSL complex subunit 1)
- KLHL24 (kelch like family member 24)
- KLHL9 (kelch like family member 9)
- LARP1 (La ribonucleoprotein 1, translational regulator)
- LATS2 (large tumor suppressor kinase 2)
- LINS1 (lines homolog 1)
- MAPK6 (mitogen-activated protein kinase 6)
- MAT2A (methionine adenosyltransferase 2A)
- MT-ND4 (mitochondrially encoded NADH dehydrogenase 4)
- PAXIP1 (PAX interacting protein 1)
- PRDX1 (peroxiredoxin 1)
- PRKAG1 (protein kinase AMP-activated non-catalytic subunit gamma 1)
- PURB (purine rich element binding protein B)
- RBM27 (RNA binding motif protein 27)
- REV3L (REV3 like, DNA directed polymerase zeta catalytic subunit)
- SCARB1 (scavenger receptor class B member 1)
- SIAH2 (siah E3 ubiquitin protein ligase 2)
- SMARCA5 (SNF2 related chromatin remodeling ATPase 5)
- SNX10 (sorting nexin 10)
- SPTSSB (serine palmitoyltransferase small subunit B)
- SYNJ1 (synaptojanin 1)
- TMED7 (transmembrane p24 trafficking protein 7)
- TOMM70 (translocase of outer mitochondrial membrane 70)
- TTC33 (tetratricopeptide repeat domain 33)
- UBE2D2 (ubiquitin conjugating enzyme E2 D2)
- UBE3C (ubiquitin protein ligase E3C)
- UBE4A (ubiquitination factor E4A)
- UPF2 (UPF2 regulator of nonsense mediated mRNA decay)
- VIM (vimentin)
- VPS36 (vacuolar protein sorting 36 homolog)
- ZFP30 (ZFP30 zinc finger protein)
- ZNF367 (zinc finger protein 367)
- ZNF880 (zinc finger protein 880)

Targets supported by qCLASH (2):
PSMB2, MT-ATP6
